Organism: Caenorhabditis elegans
Source: Gene Ontology annotations
Aspect: biological process
Evidence codes: IBA biological aspect of ancestor; IGI genetic interaction; IMP mutant phenotype

Genes annotated directly (10):
- him-18 (SAP domain-containing protein): involved in, IMP PMID:23901331
- him-6 (RecQ-like DNA helicase blm-1): involved in, IGI with xpf-1, mus-81, slx-1 PMID:23901331; IGI with mus-81 PMID:23901331; IGI with slx-1 PMID:23901331
- him-17 (High Incidence of Males (increased X chromosome loss)): involved in, IMP PMID:12242227
- helq-1 (Helicase POLQ-like): involved in, IGI with rfs-1 PMID:20122407; IGI with rtel-1 PMID:20122407
- lem-3 (Ankyrin repeat and LEM domain-containing protein 1 homolog): involved in, IGI with mus-81 PMID:29879106; IBA
- rfs-1 (RAD51-like protein 1): involved in, IGI with rtel-1 PMID:20122407; IGI with helq-1 PMID:20122407
- slx-1 (Structure-specific endonuclease subunit SLX1 homolog): involved in, IGI with him-6 PMID:23901331; IGI with him-6, xpf-1, mus-81 PMID:23901331; IGI with xpf-1 PMID:23901331
- mus-81 (Crossover junction endonuclease MUS81): involved in, IGI with him-6 PMID:23901331; IGI with him-6, xpf-1, slx-1 PMID:23901331; IGI with xpf-1 PMID:23901331; IGI with lem-3 PMID:29879106; 1 more
- xpf-1 (DNA repair endonuclease XPF): involved in, IGI with him-6, mus-81, slx-1 PMID:23901331; IGI with mus-81 PMID:23901331; IGI with slx-1 PMID:23901331; IBA
- him-14 (MutS protein homolog him-14): involved in, IMP PMID:10545458

Genes annotated directly: involved in, IBA (8):
cin-4, eme-1, F35H10.5, R05D3.12, rmh-1, rmh-2, top-2, Y48E1C.1

GO term: resolution of meiotic recombination intermediates
The cleavage and rejoining of intermediates, such as Holliday junctions, formed during meiotic recombination to produce two intact molecules in which genetic material has been exchanged.
Identifier: GO:0000712
Parent terms: is a meiosis I cell cycle process; part of reciprocal meiotic recombination
